Gene list: rect VR(WBbt:0004776)
Species: Caenorhabditis elegans
Database: WormEnrichr library Anatomic Associations WormBase 2018
Set type: genes associated with an anatomical structure

Genes (9):
- pnc-1 (nicotinamidase)
- pdf-1 (Pigment dispersing factor homolog pdf-1)
- act-5 (Actin)
- ipla-1 (Intracellular phospholipase A1)
- pdf-2 (Pigment dispersing factor homolog pdf-2)
- egl-26 (Egg-laying defective protein 26)
- elt-3 (Transcription factor elt-3)
- ast-1 (Transcription factor ast-1)
- nac-2 (Sodium-dependent high-affinity dicarboxylate transporter 2)
